Set: PMC9978757-bmjmed-2022-000157supp002.xlsx-ST8 - Cytokine MR Results-Exposure NR3C2
Species: Homo sapiens
Database: Enrichr library Rummagene transcription factors
Study: PMC9978757
Set type: gene sets mined from supplementary tables of open-access papers
Resource: https://rummagene.com/

Genes (17):
- VEGFA (vascular endothelial growth factor A)
- IL16 (interleukin 16)
- MIF (macrophage migration inhibitory factor)
- KITLG (KIT ligand)
- CXCL9 (C-X-C motif chemokine ligand 9)
- HGF (hepatocyte growth factor)
- IL18 (interleukin 18)
- CSF1 (colony stimulating factor 1)
- CCL7 (C-C motif chemokine ligand 7)
- CCL5 (C-C motif chemokine ligand 5)
- CXCL2 (C-X-C motif chemokine ligand 2)
- CXCL1 (C-X-C motif chemokine ligand 1)
- CCL2 (C-C motif chemokine ligand 2)
- IL7 (interleukin 7)
- CXCL3 (C-X-C motif chemokine ligand 3)
- TNFSF10 (TNF superfamily member 10)
- CCL27 (C-C motif chemokine ligand 27)
